Organism: Mus musculus
Source: Mouse Genome Informatics, Mammalian Phenotype annotations of single-gene genotypes

Genes whose perturbation gives this phenotype (7):
- Ift46 (intraflagellar transport 46): Ift46<tm1Cnu>/Ift46<tm1Cnu> PMID:25722189
- Odad4 (outer dynein arm complex subunit 4): Odad4<em#Omra>/Odad4<em#Omra> PMID:27486780
- Kif3a (kinesin family member 3A): Kif3a<tm1Noh>/Kif3a<tm1Noh> PMID:10330409
- Mks1 (MKS transition zone complex subunit 1): Mks1<hlb614>/Mks1<hlb614> PMID:21045211
- Foxj1 (forkhead box J1): Foxj1<tm1Slb>/Foxj1<tm1Slb> PMID:22357932
- Dnah11 (dynein, axonemal, heavy chain 11): Dnah11<iv>/Dnah11<iv> PMID:10549278; Dnah11<tm1Ssp>/Dnah11<tm1Ssp> PMID:10556073
- Noto (notochord homeobox): Noto<tm1Gos>/Noto<tm1Gos> PMID:22357932

Phenotype: absent nodal flow
absence of the leftward movement of extra-embryonic fluid at the ventral node; nodal flow is autonomously generated by the rotation of cilia that are tilted toward the posterior on cells of the ventral node and is the central process in symmetry breaking on the left-right axis; when nodal cilia are immotile or absent, nodal flow does not occur
Identifier: MP:0012093
Parent terms: is a abnormal motile primary cilium physiology
